Organism: Saccharomyces cerevisiae S288C
Source: Alliance of Genome Resources disease annotations
Evidence codes: ISS sequence or structural similarity

Associated genes (1):
- SEC4 (Rab family GTPase SEC4): implicated, ISS based on RAB33B (Hsa) PMID:28542158

Disease: Dyggve-Melchior-Clausen disease
A spondyloepimetaphyseal dysplasia characterized by clawed fingers, platyspondyly of the spine, abnormalities of the iliac crest, intellectual disability and mucopolysaccharide in the urine that has material basis in homozygous or compound heterozygous mutation in the DYM gene on chromosome 18q21.
Identifier: DOID:0111167
Synonyms: DMC; DMC disease; Dyggve-Melchior-Clausen syndrome; Dyggve-Melchior-Clausen syndrome X linked; pseudo-Morquio disease type I
Parent terms: is a autosomal recessive disease; is a spondyloepimetaphyseal dysplasia; is a intellectual disability; is a syndrome; is a Dwarfism
Child terms with annotated genes: Smith-McCort dysplasia (1)
